microRNA set: beta-galactoside alpha-2,6-sialyltransferase activity (GO:0003835)
Species: Mus musculus
Database: miEAA, GO Annotations indirect mature

microRNAs (6):
- mmu-miR-465a-3p
- mmu-miR-1958
- mmu-miR-465b-3p
- mmu-miR-743a-3p
- mmu-miR-465c-3p
- mmu-miR-743b-3p
